Organism: Homo sapiens
Source: Harmonizome dataset Pathway Commons Protein-Protein Interactions
Set type: interacting protein
Association: protein-protein associations from low-throughput or high-throughput protein-protein interaction data
Measurement: association by data aggregation

Genes (317):
ACAD11 ACTA2 ACTB ACTG2 ACTN1 ACTN3 ACTR3 AKAP9 ANAPC5 ANKFY1 AP2A1 ARPC2 ASB2 ATG2A ATP5F1A ATXN2L BICD1 BRD8 CCAR1 CCDC106 CDC16 CDC5L CGN CHM CKB
CLASP2 CLCF1 CNN1 COPB2 COPG2 CPSF6 CPT1A CTNNB1 CTTN CWC15 CWC27 DDX21 DDX39A DDX3X DDX41 DDX50 DDX6 DHX9 DLGAP4 DNTTIP1 DYNC2H1 EDC4 EEF1A1 EEF1A1P5 EEF1A2
ENO1 EPB41L5 ESR1 ESR2 FAM120A FAU FIP1L1 FLG FLNB FLNC FMR1 FTSJ3 GAPDH GFAP GIGYF1 GNB3 GNL2 GNL3 GOLGA3 GOLGA4 GRPEL1 GSN GSPT1 GTF3C1 GTF3C4
GTF3C5 GTPBP4 H1-10 H1-2 H2AC12 H2AC13 H2AC14 H2AC19 H2AC20 H2AC25 H2AC4 H2AC6 H2AC7 H2AJ H2BC11 H2BC12 H2BC12L H2BC13 H2BC14 H2BC15 H2BC17 H2BC18 H2BC21 H2BC26 H2BC3
H2BC5 H2BC7 H2BC9 H3-3A H3-4 H3C15 H3C2 H4C6 HCFC1 HCFC2 HEATR4 HNRNPA1 HNRNPF HNRNPH1 HNRNPH2 HNRNPR HNRNPU HP1BP3 HR HSP90AB1 HSPA6 HSPA8 HSPD1 HTATSF1 IGF2BP1
KATNAL2 KHDRBS1 KRI1 LAD1 LARP1 LAS1L LDHA LDHB LONP1 LRRC1 LRRC59 LYAR MCCC1 MCCC2 MED1 MED12 MED13 MED14 MED16 MED17 MED23 MED24 MED27 MED4 MIDEAS
MOV10 MRPL44 MRPL45 MRPS15 MRPS2 MRPS21 MRPS22 MRPS27 MRPS31 MRPS5 MRPS9 MTA2 MYBBP1A MYL6 MYLK2 MYO1C MYO3B NAT10 NBPF8 NCBP1 NCOA3 NOP56 NPM1 NRIP1 NUCLEOLIN
NUP205 PABPC1 PABPC1L PABPC3 PABPC5 PBRM1 PCCA PCCB PCMT1 PELP1 PES1 PHB2 PIK3R4 PKP3 POTEE POTEF PPIA PRDX3 PRDX4 PREPL PRKDC PRKRA PROSER2 PRPF31 PRPH
PRRC2C PSMD1 PTCD3 RACK1 RALY RBM10 RBM14 RBM25 RBM43 RBM47 RBMXL2 RMDN3 RPF2 RPL10A RPL11 RPL12 RPL13A RPL14 RPL15 RPL17 RPL18 RPL18A RPL19 RPL21 RPL22
RPL23 RPL23A RPL24 RPL26 RPL26L1 RPL27 RPL27A RPL28 RPL29 RPL3 RPL30 RPL31 RPL32 RPL34 RPL35 RPL35A RPL36 RPL36A RPL36AL RPL37A RPL3L RPL4 RPL5 RPL6 RPL7
RPL7A RPL8 RPLP0 RPLP1 RPS10 RPS11 RPS12 RPS13 RPS15A RPS16 RPS18 RPS19 RPS2 RPS20 RPS23 RPS24 RPS25 RPS26 RPS27L RPS3 RPS3A RPS4X RPS4Y1 RPS5 RPS6
RPS7 RPS8 RPS9 RPSA RRBP1 RRP12 RTCB SCN1A SERBP1 SF3A1 SF3B3 SIN3A SIPA1L2 SLC7A6 SMARCA5 SMARCC2 SMC1A SMN2 SMTN SND1 SPRR1B SRP9 SRSF2 SRSF4 SRSF5
SRSF6 SSR1 STAU1 SYNGAP1 TAF15 TCOF1 TEX10 THOC6 TOGARAM1 TRIM24 TUBA1A TUBA1C VIM WDR18 WDR62 YBX1 YBX3

Gene set: RPL13AP3
ribosomal protein L13a pseudogene 3.  (NCBI Entrez Gene Database, 645683)
Link: http://www.ncbi.nlm.nih.gov/gene/645683
